# BNIP3L

Organism: Homo sapiens
Source: Harmonizome dataset MSigDB Cancer Gene Co-expression Modules
Set type: co-expressed gene
Association: gene-gene associations by co-expression of genes across collections of microarray samples
Measurement: gene expression by microarray or RNA-seq

BCL2/adenovirus E1B 19kDa interacting protein 3-like. This gene encodes a protein that belongs to the pro-apoptotic subfamily within the Bcl-2 family of proteins. The encoded protein binds to Bcl-2 and possesses the BH3 domain. The protein directly targets mitochondria and causes apoptotic changes, including loss of membrane potential and the release of cytochrome c. [provided by RefSeq, Feb 2015] (NCBI Entrez Gene Database, 665)

Genes (68):
- UBE2O (ubiquitin conjugating enzyme E2 O)
- SNCA (synuclein alpha)
- PPOX (protoporphyrinogen oxidase)
- NUDT4 (nudix hydrolase 4)
- BNIP3L (BCL2 interacting protein 3 like)
- TSPO2 (translocator protein 2)
- OSBP2 (oxysterol binding protein 2)
- SLC12A3 (solute carrier family 12 member 3)
- TOP1 (DNA topoisomerase I)
- RAD23A (RAD23 nucleotide excision repair protein A)
- FOXO3 (forkhead box O3)
- MPP1 (MAGUK p55 scaffold protein 1)
- PNP (purine nucleoside phosphorylase)
- TRAK2 (trafficking kinesin protein 2)
- FBXO9 (F-box protein 9)
- XPO7 (exportin 7)
- CA2 (carbonic anhydrase 2)
- SLC22A4 (solute carrier family 22 member 4)
- EIF2AK1 (eukaryotic translation initiation factor 2 alpha kinase 1)
- TMCC2 (transmembrane and coiled-coil domain family 2)
- MARCHF8 (membrane associated ring-CH-type finger 8)
- HMBS (hydroxymethylbilane synthase)
- AHSP (alpha hemoglobin stabilizing protein)
- ALAD (aminolevulinate dehydratase)
- RBX1 (ring-box 1)
- SPTB (spectrin beta, erythrocytic)
- RHD (Rh blood group D antigen)
- GYPC (glycophorin C (Gerbich blood group))
- UROD (uroporphyrinogen decarboxylase)
- FECH (ferrochelatase)
- GYPE (glycophorin E (MNS blood group))
- SMOX (spermine oxidase)
- TSPAN5 (tetraspanin 5)
- EPB42 (erythrocyte membrane protein band 4.2)
- MKRN1 (makorin ring finger protein 1)
- GLRX5 (glutaredoxin 5)
- SLC30A1 (solute carrier family 30 member 1)
- FBXO7 (F-box protein 7)
- ANK1 (ankyrin 1)
- TFDP1 (transcription factor Dp-1)
- RPIA (ribose 5-phosphate isomerase A)
- TRIM10 (tripartite motif containing 10)
- H1-0 (H1.0 linker histone)
- BLVRB (biliverdin reductase B)
- SLC4A1 (solute carrier family 4 member 1 (Diego blood group))
- MARK3 (microtubule affinity regulating kinase 3)
- TAL1 (TAL bHLH transcription factor 1, erythroid differentiation factor)
- ERMAP (erythroblast membrane associated protein (Scianna blood group))
- BSG (basigin (Ok blood group))
- H4C3 (H4 clustered histone 3)
- RHCE (Rh blood group CcEe antigens)
- CLIC2 (CLIC family member 2)
- SELENBP1 (selenium binding protein 1)
- ISCA1 (iron-sulfur cluster assembly 1)
- DCAF11 (DDB1 and CUL4 associated factor 11)
- RANBP10 (RAN binding protein 10)
- HBQ1 (hemoglobin subunit theta 1)
- CDC27 (cell division cycle 27)
- SPTA1 (spectrin alpha, erythrocytic 1)
- ALAS2 (5'-aminolevulinate synthase 2)
- RHAG (Rh associated glycoprotein)
- NFE2 (nuclear factor, erythroid 2)
- MAP2K3 (mitogen-activated protein kinase kinase 3)
- GYPA (glycophorin A (MNS blood group))
- EIF1AY (eukaryotic translation initiation factor 1A Y-linked)
- ACSL6 (acyl-CoA synthetase long chain family member 6)
- GCLC (glutamate-cysteine ligase catalytic subunit)
- GYPB (glycophorin B (MNS blood group))

Link: http://www.broadinstitute.org/gsea/msigdb/cards/GNF2_BNIP3L
